Gene list: Anti-Longevity genes
Species: Schizosaccharomyces pombe
Database: GenAge model organisms

Genes (54):
- aps2 (AP-2 adaptor complex subunit Aps2): manipulation: lifespan increase
- SPOM_SPBC1921.04C (uncharacterized protein): manipulation: lifespan increase
- vps66 (acyltransferase): manipulation: lifespan increase
- nnk1 (serine/threonine protein kinase Nnk1): manipulation: lifespan increase
- pex8 (protein Pex8): manipulation: lifespan increase
- aca1 (L-azetidine-2-carboxylic acid acetyltransferase Aca1): manipulation: lifespan increase
- par1 (serine/threonine protein phosphatase PP2A regulatory subunit B-56 Par1): manipulation: lifespan increase
- zrg17 (Zn(2+) transporter Zrg17): manipulation: lifespan increase
- gsk3 (serine/threonine protein kinase Gsk3): manipulation: lifespan increase
- SPOM_SPCC594.02C (uncharacterized protein): manipulation: lifespan increase
- SPOM_SPAC3H1.08C (uncharacterized protein): manipulation: lifespan increase
- hsp104 (heat shock protein Hsp104): manipulation: lifespan increase
- ksp1 (serine/threonine protein kinase Ksp1): manipulation: lifespan increase
- php2 (CCAAT-binding factor complex subunit Php2): manipulation: lifespan increase
- tfs1 (transcription elongation factor Tfs1): manipulation: lifespan increase
- frp2 (ferric-chelate reductase Frp2): manipulation: lifespan increase
- kgd1 (alpha-ketoglutarate dehydrogenase): manipulation: lifespan increase
- pef1 (cyclin-dependent protein kinase Pho85/PhoA-like Pef1): manipulation: lifespan increase
- msh3 (DNA mismatch repair protein): manipulation: lifespan increase
- SPOM_SPCC794.03 (thiamine transporter): manipulation: lifespan increase
- shd1 (Sla1 family protein Shd1): manipulation: lifespan increase
- rho2 (Rho family GTPase Rho2): manipulation: lifespan increase
- dfg502 (mannan endo-1,6-alpha-mannosidase): manipulation: lifespan increase
- atg20 (sorting nexin Atg20): manipulation: lifespan increase
- SPOM_SPCC320.03 (transcription factor): manipulation: lifespan increase
- moc3 (DNA-binding transcription factor Moc3): manipulation: lifespan increase
- lys7 (alpha-aminoadipate reductase phosphopantetheinyl transferase Lys7): manipulation: lifespan increase
- prt2 (ncRNA): manipulation: lifespan increase
- mrc1 (claspin): manipulation: lifespan increase
- tps3 (alpha,alpha-trehalose-phosphate synthase): manipulation: lifespan increase
- tif213 (translation initiation factor eIF2 gamma subunit tif213): manipulation: lifespan increase
- SPOM_SPBC18H10.18C (uncharacterized protein): manipulation: lifespan increase
- apl1 (AP-2 adaptor complex subunit Apl1): manipulation: lifespan increase
- hht1 (histone H3 h3.1): manipulation: lifespan increase
- nbr1 (protein Nbr1): manipulation: lifespan increase
- SPOM_SPAC8E11.05C (uncharacterized protein): manipulation: lifespan increase
- plb1 (lysophospholipase 1): manipulation: lifespan increase
- reb1 (RNA polymerase I transcription termination factor/ RNA polymerase II transcription factor Reb1): manipulation: lifespan increase
- ght5 (plasma membrane high-affinity glucose/fructose:proton symporter Ght5): manipulation: lifespan increase
- sck2 (serine/threonine protein kinase S6K family Sck2): manipulation: lifespan increase
- SPOM_SPAC23D3.03C (GTPase-activating protein): manipulation: lifespan increase
- ncs1 (calcium-binding protein): manipulation: lifespan increase
- car2 (ornithine transaminase Car2): manipulation: lifespan increase
- spo4 (serine/threonine protein kinase (DDK family) Spo4): manipulation: lifespan increase
- set9 (histone lysine H4-K20 methyltransferase Set9): manipulation: lifespan increase
- gyp3 (GTPase-activating protein Gyp3): manipulation: lifespan increase
- uck2 (uracil phosphoribosyltransferase): manipulation: lifespan increase
- tim18 (TIM22 inner membrane protein import complex and succinate dehydrogenase (SDH) anchor subunit Tim18): manipulation: lifespan increase
- apl3 (AP-2 adaptor complex subunit Alp3): manipulation: lifespan increase
- SPOM_SPBP4H10.16C (phosphatase activator): manipulation: lifespan increase
- clg1 (cyclin Clg1): manipulation: lifespan increase
- ure4 (urease accessory protein UreD): manipulation: lifespan increase
- duc1 (protein duc1): manipulation: lifespan increase
- ndk1 (nucleoside diphosphate kinase Ndk1): manipulation: lifespan increase
